Organism: Xenopus laevis
Source: Gene Ontology annotations
Aspect: biological process
Evidence codes: IEA electronic annotation

Genes annotated directly (1):
- itgb1bp1.S (integrin subunit beta 1 binding protein 1 S homeolog): acts upstream of or within, IEA

Further genes annotated to more specific terms (5):
akt2.S, mff.S, mief2.S, mff.L, akt2.L

GO term: regulation of protein targeting to membrane
Any process that modulates the frequency, rate or extent of the process of directing proteins towards a membrane, usually using signals contained within the protein.
Identifier: GO:0090313
Parent terms: is a regulation of cellular localization; is a regulation of protein targeting
Regulates: regulates protein targeting to membrane
Child terms with annotated genes: positive regulation of protein targeting to membrane (5)
